# l(3)68Ad (lethal (3) 68Ad)

Organism: Drosophila melanogaster
Source: TransmiR v3, ChIP-seq

Level 1: binding at a predicted promoter (2):
- dme-mir-10404
- dme-mir-4944
